Organism: Mus musculus
Source: miEAA, GO Annotations indirect mature

microRNAs (5):
mmu-miR-183-5p, mmu-miR-19a-3p, mmu-miR-30e-5p, mmu-miR-376b-3p, mmu-miR-9-5p

microRNA set: response to folic acid (GO:0051593)
